Disease: neurodegeneration with brain iron accumulation
Species: Danio rerio
Database: Alliance of Genome Resources disease annotations
Description: A neurodegenerative disease characterized by progressive iron accumulation in the basal ganglia and other regions of the brain, resulting in extrapyramidal movements, such as parkinsonism and dystonia.
Identifier: DOID:0110734
Synonyms: NBIA; neurodegeneration with brain iron accumulation (NBIA)
Parent terms: is a neurodegenerative disease; is a iron metabolism disease; is a neuroaxonal dystrophy
Child terms with annotated genes: neurodegeneration with brain iron accumulation 2A (1); neurodegeneration with brain iron accumulation 2B (1); neurodegeneration with brain iron accumulation 3 (2); neurodegeneration with brain iron accumulation 4 (4); neurodegeneration with brain iron accumulation 5 (3); neurodegeneration with brain iron accumulation 6 (2); pantothenate kinase-associated neurodegeneration (7)
Evidence codes: IEA electronic annotation

Associated genes (9):
- crata (carnitine O-acetyltransferase a): implicated via orthology, IEA based on CRAT (Hsa)
- cratb (carnitine O-acetyltransferase b): implicated via orthology, IEA based on CRAT (Hsa)
- fth1a (ferritin heavy chain 1a): implicated via orthology, IEA based on FTH1 (Hsa)
- fth1b (ferritin heavy chain 1b): implicated via orthology, IEA based on FTH1 (Hsa)
- ndufab1a (NADH:ubiquinone oxidoreductase subunit AB1a): implicated via orthology, IEA based on ND-ACP (Dme)
- ndufab1b (NADH:ubiquinone oxidoreductase subunit AB1b): implicated via orthology, IEA based on ND-ACP (Dme)
- ppcdc (phosphopantothenoylcysteine decarboxylase): implicated via orthology, IEA based on Ppcdc (Dme)
- reps1 (RALBP1 associated Eps domain containing 1): implicated via orthology, IEA based on REPS1 (Hsa)
- zgc:154046 (zgc:154046): implicated via orthology, IEA based on CRAT (Hsa)

Further genes annotated to more specific terms (19):
coasy dcakd pank1a pank1b pank2 pank4 pla2g6 si:ch211-260e23.7 si:ch211-260e23.8 sncb sncga sncgb wdr45 wipi1 wipi2 zgc:101715 zgc:112052 zgc:172145 zgc:173594
